Compound: PD226872
Species: Homo sapiens
Database: Probes & Drugs

Targets (4):
- LMNA (lamin A/C): biochemical pActivity 7.75
- FTL (ferritin light chain): biochemical pActivity 4.6
- MAPT (microtubule associated protein tau): biochemical pActivity 6.65
- TGR: biochemical pActivity 4.4
